PFOCR Pathway Figure Associations 2023
Organism: Homo sapiens
Source: Harmonizome

## PMC2254980__F3
Contribution of de novo fatty acid synthesis to hepatic steatosis and insulin resistance: lessons from genetically engineered mice (Pathway Figure Optical Character Recognition, )
Genes: CPT2, ELOVL6, FAS, LPA, TG

## PMC3072047__F1
Carbon flux rerouting during Mycobacterium tuberculosis growth arrest (Pathway Figure Optical Character Recognition, )
Genes: DLAT, FAS, TGS1, TKT

## PMC2667983__F4
Winter Temperature and UV Are Tightly Linked to Genetic Changes in the p53 Tumor Suppressor Pathway in Eastern Asia. (Pathway Figure Optical Character Recognition, )
Genes: LIF, MDM2, SCO2, TIGAR

## PMC2630471__F5
DAF-2 Insulin-like Signaling Pathway Independently Regulates Aging and Immunity (Pathway Figure Optical Character Recognition, )
Genes: AKT1, AKT2, INS, PDK1, PTEN, SGK1

## PMC3055758__F8
Mechanism of cAMP inhibition of MAPK activity (Pathway Figure Optical Character Recognition, )
Genes: EGF, SRC, VIP

## PMC2906469__F4
Targeting GSK3B pathway may be highly beneficial for curing oral cancer (Pathway Figure Optical Character Recognition, )
Genes: APC, EGFR, MTOR

## PMC1851929__F8
Proposed model for the activation of oligodendrocyte apoptosis by MHV infection (Pathway Figure Optical Character Recognition, )
Genes: BAX, BCL2, BID, DAXX, FADD, FAS

## PMC2898064__F3
Overlay of predicted functional interactions onto a human curated GBM pathway from the TCGA data set (Pathway Figure Optical Character Recognition, )
Genes: ATM, HRAS, KRAS, MET, SP2

## PMC2895628__F5
Mode of miRNAs that regulate adipogenesis by modulating the canonical Wnt/Beta-catenin signaling pathway (Pathway Figure Optical Character Recognition, )
Genes: APC, LRP5, LRP6

## PMC2964899__F1
Schematic representation of the molecular events associated with cellular processing, lipid modification, and secretion of the SHH protein and the autocrine and paracrine actions of mature and secreted SHH protein (Pathway Figure Optical Character Recognition, )
Genes: GLI1, HHAT, PTCH1, SHH, SMO

## PMC2476215__F3
Brick by brick: metabolism and tumor cell growth (Pathway Figure Optical Character Recognition, )
Genes: FAS, GLS, LDHA

## PMC2698574__F9
The VACV- and CPXV-stimulated PI3K/Akt pathway of biological relevance in spontaneously immortalized A31 and MEF cells (Pathway Figure Optical Character Recognition, )
Genes: BAD, EIF4E, PDK1

## PMC3246677__F2
Regulation of viperin expression (Pathway Figure Optical Character Recognition, )
Genes: IRF1, IRF3, IRF7, MAVS, TLR3, TLR4

## PMC2225983__F3
PI3K-AKT pathway is transcriptionally regulated throughout the lactation cycle (Pathway Figure Optical Character Recognition, )
Genes: BAD, CDC37, MTOR, RHEB

## PMC2492871__F4
Networks top-ranked by Ingenuity Pathway analysis after knockdown of TP53 (A) and LSR1+TP53 (B) (Pathway Figure Optical Character Recognition, )
Genes: BNIP3, RRM2B, S100A4, SPINK1, TNFAIP2

## PMC3144530__F1
Schematic overview of proposed G protein-coupled oestrogen receptor 1 (GPER1) signalling (Pathway Figure Optical Character Recognition, )
Genes: EGFR, GPER1, HBEGF, SRC

## PMC2946881__F1
Regulation of adipogenesis by canonical Wnt signaling cascade (Pathway Figure Optical Character Recognition, )
Genes: APC, LRP5, LRP6, WIF1

## PMC3241725__F3
Bacterial manipulation of host pro-survival pathway (Pathway Figure Optical Character Recognition, )
Genes: BCL2, BNIP3, CASP3, NOD1

## PMC2855646__F7
Summary of biosynthetic pathway for O-mannosyl glycans on A dystroglycan in mammals (Pathway Figure Optical Character Recognition, )
Genes: POMGNT1, POMT1, POMT2

## PMC2905406__F10
Illustration of GDNF signaling disruption by coated silver nanoparticles (Pathway Figure Optical Character Recognition, )
Genes: FYN, GDNF, GFRA1, PI3, RET

## PMC3022188__F1
Rationale for dual treatment targeting the IGF-1R signaling pathway in RMS (Pathway Figure Optical Character Recognition, )
Genes: IGF1R, IRS1, MTOR

## PMC2739756__F1
Bile acid synthesis (Pathway Figure Optical Character Recognition, )
Genes: CYP27A1, CYP7A1, CYP7B1, CYP8B1

## PMC2808051__F1
Summary of the insulin/IGF signaling pathway, using the terminology for mammalian systems (Pathway Figure Optical Character Recognition, )
Genes: ATM, BAX, MTOR, OGT, PDK1, PTEN

## PMC2942073__F1
Genetics of Psychosis in Alzheimer Disease: A Review (Pathway Figure Optical Character Recognition, )
Genes: APOE, CHRNA7, COMT, NRG1, SORL1

## PMC3097535__F5
Global gene expression and Ingenuity biological functions analysis on PCB 153 and 138 induced human PBMC in vitro reveals differential mode(s) of action in developing toxicities. (Pathway Figure Optical Character Recognition, )
Genes: CHRNA3, CP, MMP1, PPARD, STAT1

## PMC2669548__F1
Generalized schematic presentation of signaling pathways targeted by molecular therapies in malignant glioma (Pathway Figure Optical Character Recognition, )
Genes: EGFR, MTOR, PTEN

## PMC2921274__F2
Eph receptors and ephrins in cancer: bidirectional signaling and beyond (Pathway Figure Optical Character Recognition, )
Genes: CDH1, EPHA2, EPHB2, HRAS, SRC

## PMC3134378__F2
Regulation of HIF-1A by the MAPK pathway (Pathway Figure Optical Character Recognition, )
Genes: BRAF, CA9, KRAS

## PMC2840099__F7
Proposed model of miR-486 regulation and function in muscle cells (Pathway Figure Optical Character Recognition, )
Genes: GSK3B, PTEN, SRF

## PMC2684140__F9
Schematic representation of the S (Pathway Figure Optical Character Recognition, )
Genes: ACE2, CDK1, MOB2

